# STAT6

Organism: Homo sapiens
Source: Enrichr library Transcription Factor PPIs
Set type: proteins that physically interact with the named protein or belong to its complex

Genes (83):
AHCYL1 ANKZF1 ANXA2 API5 CEBPB CEBPE CEBPZ CISH CREBBP DAZAP2 DSTN EEF1A1 EHD1 EP300 ETS1 FCER2 H3C14 HDAC1 HDAC3 HDAC8 IFNAR1 IFNG IGBP1 IGHE IL4R
IRF4 IRF9 JAK1 JAK2 JAK3 JUN LITAF MAPK8 MAVS NCOA1 NCOA2 NCOA3 NFKB1 NFKBIA NMI NR3C1 NUBP2 PARP14 PDE12 PFN1 PGGT1B PIAS1 PIAS2 PIAS3 PIAS4
PNP PPM1G PRKCZ PSAT1 PTPN2 PTPN6 RAD23B RCN3 RELA RLIM SEC24A SFPQ SH3BGRL SMARCA4 SND1 SRC STAT2 STAT3 STING1 SUMO2 TBK1 TMBIM6 TP53 TRIM24 TYK2
UBC USP8 VKORC1 WWP1 ZBTB2 ZNF407 ZNF92 ZNRD2
